Set: Inh L1-6 LAMP5 NES - Brain
Species: Homo sapiens
Database: Enrichr library HuBMAP ASCTplusB augmented 2022
Set type: marker genes of a cell type
Resource: https://hubmapconsortium.github.io/ccf-asct-reporter/

Genes (105):
ABAT, ABLIM1, ADCY2, ADGRL3, AFAP1L2, AKAP6, ANK3, ANKS1B, ARHGAP44, ATP8A2, B3GALT2, CADPS, CALR, CAMTA1, CCDC3, CD200, CDH4, CDKL2, CDKL5, CLASP2, CLSTN2, CNTN1, CNTN4, CPE, CSMD2,
CTNNA2, CYFIP2, CYP46A1, DCC, DCHS2, DCLK1, EFR3B, EIF4E3, ELMOD1, EML6, EPHA3, EPHA4, EYA4, FGF12, FNDC5, FRY, GABRG3, GDF10, GPR27, GPR85, GRIN2A, GRM7, GUCY1A2, HECW2, HMGCLL1,
ICA1L, IL17RD, ILDR2, JAKMIP2, KALRN, KCNAB1, KCNMB2, KCNMB4, KIF1B, KIT, LANCL3, LASP1NB, LIN7A, LONRF2, LRFN5, MAGEE1, MAGI2, MAPK10, MGAT3, MTMR7, NALF1, NAPB, NBEA, NCAM2, NDST3,
NEGR1, NMNAT2, NRXN3, NTNG1, PAK3, PCNX2, PHACTR1, PPFIA2, PPM1K, PPM1L, PPP2R2B, PRKN, RASGRP1, RNF175, RORB, RUNX1T1, SLC16A14, SLC24A3, SLC30A10, SLC4A8, SLITRK5, SMIM17, SOX5, SRGAP3, STOX2,
STXBP6, SYT5, TENM4, WDR17, ZNF385D
